Organism: Homo sapiens
Source: Enrichr library PFOCR Pathways 2023
Set type: genes read from a pathway figure of a published paper
Resource: https://pfocr.wikipathways.org/

Genes (9):
AR CD28 CD40 CTLA4 ICOS IRF4 LORICRIN MTOR SYK

Gene list: PMC3423541 F2
Study: PMC3423541
